CysB-2 iModulon
Pseudomonas aeruginosa PAO1, iModulonDB, dataset precise364

Regulator: CysB or YdfF
Function: ABC transporter (Sulphur metabolism)
Category: Metal Homeostasis
Overlap with the known regulon: precision 11%, recall 46%
Method: independent component analysis of an RNA expression compendium
Expression variance explained: 1.42%

Member genes:
- atsR (PA0186): ABC transporter [Inorganic ion transport and metabolism]
- PA0191: transcriptional regulator [Transcription]
- tonB2 (PA0197): transporter TonB [Cell wall/membrane/envelope biogenesis]
- PA0201: hypothetical protein [Function unknown]
- PA0202: amidase [Translation, ribosomal structure and biogenesis]
- cysW (PA0281): sulfate transporter CysW [Inorganic ion transport and metabolism]
- cysT (PA0282): sulfate transporter CysT [Inorganic ion transport and metabolism]
- sbp (PA0283): sulfate-binding protein [Inorganic ion transport and metabolism]
- PA0284: hypothetical protein [Function unknown]
- cysP (PA1493): sulfate ABC transporter substrate-binding protein [Inorganic ion transport and metabolism]
- cysH (PA1756): phosphoadenosine phosphosulfate reductase [Amino acid transport and metabolism]
- PA1837: hypothetical protein [Function unknown]
- cysI (PA1838): sulfite reductase [Energy production and conversion]
- PA2050: RNA polymerase sigma factor [Transcription]
- PA2051: transmembrane sensor [Inorganic ion transport and metabolism]
- PA2062: pyridoxal-phosphate dependent protein [Amino acid transport and metabolism]
- PA2083: ring-hydroxylating dioxygenase subunit [Inorganic ion transport and metabolism]
- PA2095: hypothetical protein
- PA2202: amino acid permease [Intracellular trafficking, secretion, and vesicular transport]
- PA2203: amino acid permease [Inorganic ion transport and metabolism]
- PA2204: ABC transporter [Amino acid transport and metabolism]
- PA2299: transcriptional regulator [Transcription]
- PA2309: hypothetical protein [Inorganic ion transport and metabolism]
- PA2310: hypothetical protein [Secondary metabolites biosynthesis, transport, and catabolism]
- PA2311: hypothetical protein
- PA2312: transcriptional regulator [Transcription]
- PA2331: hypothetical protein [Post-translational modification, protein turnover,and chaperones]
- PA2334: transcriptional regulator [Transcription]
- PA2359: transcriptional regulator [Transcription]
- PA2594: hypothetical protein [Inorganic ion transport and metabolism]
- PA2598: hypothetical protein [Energy production and conversion]
- PA2599: hypothetical protein [Inorganic ion transport and metabolism]
- PA2600: hypothetical protein [Energy production and conversion]
- PA2602: hypothetical protein [Function unknown]
- PA2786: hypothetical protein [Signal transduction mechanisms]
- PA3444: alkanesulfonate monooxygenase [Energy production and conversion]
- PA3445: hypothetical protein [Inorganic ion transport and metabolism]
- PA3446: NAD(P)H-dependent FMN reductase [Function unknown]
- PA3449: hypothetical protein [Inorganic ion transport and metabolism]
- PA3450: antioxidant protein [Post-translational modification, protein turnover,and chaperones]
- PA3931: hypothetical protein [Inorganic ion transport and metabolism]
- PA3932: transcriptional regulator [Transcription]
- PA3936: taurine ABC transporter permease [Inorganic ion transport and metabolism]
- PA3937: taurine ABC transporter ATP-binding protein [Inorganic ion transport and metabolism]
- PA3938: taurine-binding protein [Inorganic ion transport and metabolism]
- PA3939: hypothetical protein [Lipid transport and metabolism]
- PA4192: ABC transporter ATP-binding protein [Amino acid transport and metabolism]
- PA4193: ABC transporter permease [Inorganic ion transport and metabolism]
- PA4194: ABC transporter permease [Inorganic ion transport and metabolism]
- PA4195: ABC transporter [Amino acid transport and metabolism]
- cysN (PA4442): bifunctional sulfate adenylyltransferase subunit 1/adenylylsulfate kinase [Coenzyme transport and metabolism]
- cysD (PA4443): sulfate adenylyltransferase subunit 2 [Coenzyme transport and metabolism]
- PA5024: hypothetical protein [Function unknown]
- PA5102: hypothetical protein [Lipid transport and metabolism]
- PA5103: hypothetical protein [Amino acid transport and metabolism]
